Malignant Bone Neoplasm
Homo sapiens, DisGeNET, curated associations

UMLS: C0279530
Class: Neoplastic Process

Associated genes (8):
- MMP2 (matrix metallopeptidase 2): score 0.30; CTD; 1 papers
- MMP9 (matrix metallopeptidase 9): score 0.30; CTD; 1 papers
- PLAU (plasminogen activator, urokinase): score 0.30; CTD; 1 papers
- PLOD2 (procollagen-lysine,2-oxoglutarate 5-dioxygenase 2): score 0.30; CTD; 1 papers
- PTGS2 (prostaglandin-endoperoxide synthase 2): score 0.30; CTD; 1 papers
- TGFBR2 (transforming growth factor beta receptor 2): score 0.30; CTD; 1 papers
- NCOA3 (nuclear receptor coactivator 3): score 0.30; CTD; 1 papers
- BAP1 (BRCA1 associated deubiquitinase 1): score 0.30; CTD; 1 papers
